microRNA set: calcitonin gene-related peptide receptor activity (GO:0001635)
Species: Mus musculus
Database: miEAA, GO Annotations indirect mature

microRNAs (17):
mmu-miR-466a-5p mmu-miR-466p-5p mmu-miR-466k mmu-miR-3103-3p mmu-miR-706 mmu-miR-466e-5p mmu-miR-466o-5p mmu-miR-1187 mmu-miR-466b-5p mmu-miR-466c-5p mmu-miR-10b-5p mmu-miR-466l-5p mmu-miR-466d-5p mmu-miR-339-5p mmu-miR-466i-5p mmu-miR-10a-5p mmu-miR-692
